Organism: Homo sapiens
Source: TFLink, small- and large-scale evidence (part 1 of 4)

Targets (13718):
TTLL11, KCNMA1, MEIOSIN, CYP7B1, TMTC3, ECSIT, TMEM179, CASP9, ZNF354B, CFAP45, EPHB4, STK16, SMARCA4, USP38, KCTD19, COL14A1, DHX16, NT5M, MAPK3, UPF3A, MBOAT7, SEPTIN6, GRIN1, C9orf40, GALT,
MXD3, ZNF660, RAD50, TINAGL1, ZNF213, OXT, ITM2C, TIMP3, EPB41L4B, PTH2R, RNF11, FKSG62, GATD1, CASP6, BBS2, SYNDIG1, MSH2, TRAP1, SPATA17, INPP1, TM2D2, MARVELD1, TCF4, MTFP1, EIF3F,
AGK, RAI1, PTPN12, ADAMTS12, GAA, ZSCAN26, GABARAPL2, C1orf162, ZNF681, DAZAP1, RASSF6, INTS6, ZC3H14, MTRFR, WDR7, PRKD1, FAM174C, ABHD6, MCCC2, SMO, GINS4, UBE2G1, PCSK6, SIRT2, SLCO4A1,
FBXO33, PRSS27, CA4, ZDHHC2, DOCK4, VAT1, CERT1, VWA1, NECAB1, PPP2R3C, SPNS2, LTAP1, RBM26, ATP5PB, CCDC3, SYK, ENGASE, MTR, MXRA7, ATG2A, MDGA1, IFT54, SLC12A4, PKP4, IGHJ4,
AUP1, CREM, CLIC4, SELENOW, PLEKHM3, RARRES2, EPB41, BHLHA15, INSIG2, IGSF11, RBM34, FAM131C, TRNAU1AP, GRSF1, EEF1AKMT3, TMTC4, IMPA2, TSPAN10, VAMP3, RBPJ, FLNC, ITM2B, ARHGAP27, ADAM10, SLC9A4,
MALSU1, UBE2M, FUBP3, IBTK, AP4E1, NXPH1, CBLC, LZTR1, MARCHF6, UQCC3, FJX1, MUTYH, PIGR, ADAMTS14, LONP1, ARHGAP35, MICU2, GALNT9, PRR27, MARCHF7, HPRT1, EPHA10, GNA14, CACNA1A, ARL4C,
PFKFB2, SMC4, RPGRIP1, VWDE, POLR3H, BEND4, PORCN, STX16-NPEPL1, WAPL, PRMT6, BTBD1, EPHA6, STARD8, IMPDH1, TRPC5, HNRNPUL2-BSCL2, RAB30, MT1E, SLC15A4, DNAJC16, SUCLG1, RTN3, LRRC36, SHB, ATF6,
KRT8, PAXX, CHD9, OLA1, CCDC97, MAPK6, PIDD1, SAMD13, TRMO, TRMT2A, MSL1, RIPOR1, YEATS4, ZIC1, INF2, ZNF628, OTULIN, THAP5, CALML4, SMIM39, ARHGAP1, OCEL1, NFE2L1, GK3, TMEM151B,
GPR153, UBL7, MAST1, SRSF3, IRAK1, C6orf120, MGAT4A, CFAP97D1, SLC39A13, ZNF614, F3, DDX46, NTPCR, PAMR1, MAF, ELAVL2, LRCOL1, RAB11FIP5, KLHL9, EEF1AKMT2, SHBG, BBS12, DNAJC28, LRRC14B, DHRS11,
RNMT, RPSA, NRXN1, CCDC38, BAG6, ZNF326, GTF2H5, IFT56, RHOBTB3, COMMD3-BMI1, ACSL4, XAB2, VWA8, TMEM86A, ACTR8, TRPV3, FBXO24, FGD3, FIZ1, ZNF706, WFIKKN2, HPS5, SLC35C1, DENND6A, STRN,
CD151, HMGCR, TDRD10, PITPNM2, KLLN, PACSIN3, GABRQ, IFNAR1, SUSD6, CACYBP, USP32, BZW1, P2RX2, CYFIP2, FBLN2, RPL27A, MYORG, MBD6, EML3, RGS12, DHRS2, BAG1, KAT7, TOP1MT, ZNF853,
TMEM203, GRIA4, TSPAN2, TNRC6B, MMP24OS, CNOT6L, DUSP6, MAP3K6, RORB, FSIP2, CXCR4, ZNF333, TRMT44, SHPRH, MIGA1, H2AZ1, HSPB8, GADD45GIP1, DLX6, NPY5R, MYBPC2, ADAMTS1, RHBDF2, THYN1, MBD1,
ZSCAN20, CYP2J2, CENPN, CHST6, ZNF687, MAPK9, TOMM22, LRIF1, SV2B, MTX2, PTPRN, RPL4, ARHGEF25, MGAT5B, LCN2, RNASE11, ITGB4, ALG2, CREB3L2, CALCB, AGTPBP1, SMYD5, NOL8, TMEM11, RUSC1,
HEXA, EVA1B, THBD, PDZD9, B4GALT6, ASRGL1, NRN1, DDB2, SLC25A20, SUCLA2, PRSS55, CADM2, DEF6, MIF4GD, UBXN2A, FRMD3, TM2D3, MAP4K5, RBL2, DPF3, CCR10, CCND3, EPHA5, TRAF3, ZNF84,
BACH2, XXYLT1, ITIH3, DYM, CISD3, FBXO22, PACRG, MEN1, C16orf86, JMJD6, MYPOP, WNK4, MAPK8IP2, PLEKHJ1, MFGE8, DYNC2H1, SLC18A3, CLNS1A, AARS2, SHISA6, SRSF5, TRIM37, CCN3, LRRK1, AKR1D1,
DSTYK, TMEM72, HMOX1, PGM1, DRD1, LSM14B, HELB, RFXANK, FBXW5, BNIP1, HMGXB4, SLC25A34, NUMB, WWC2, NLRP3, CMTR2, TMEM52, NLRP1, SLC52A1, PSMD8, KIAA1614, KLF11, RHOBTB2, GXYLT1, ACOT9,
SAYSD1, TTC13, TBC1D10B, CDC42BPA, FMC1, RTKN, PRR19, ZNF24, SPPL2A, MISP3, MRPL47, WDR1, CHMP3, SOCS6, KCNIP3, CEP78, SET, RAP1GDS1, CD46, CEP295NL, ZNF428, EIF4G1, DCHS2, SF1, PTBP1,
TMOD4, TRIM39, KLHL30, GDF7, NCOA6, ADPRH, EEF1AKMT1, SLC35B1, COA3, CCDC71L, BICD2, ITGA2B, PSMG3, LHX3, C8orf88, SYS1, ANO5, SORT1, GOLGA7, KRTAP10-6, C8orf33, CCT7, REEP6, RPS14, DDX51,
KDM4B, MUCL3, TENT4A, NNAT, ANHX, CYB5R3, ELK4, POMGNT2, KHDRBS2, TBL1X, PRKAA2, DGKG, ADPRS, NXPE3, IRX2-DT, MAGIX, ELK1, TEX54, MVD, PEAK3, RUNDC3A, SLITRK2, CRISPLD2, LAS1L, FGFR4,
CAPN14, PAFAH1B2, SF3B6, FARP2, KIAA0319L, DHODH, SERINC5, LARP1B, PRDM15, LRATD2, OXSM, ELOVL4, EPO, GLO1, ZFYVE9, ATG5, DTX4, PRDM16, RFXAP, UNC13B, TNFRSF18, PPP1R21, KCNF1, AFMID, B4GALT7,
PIGH, ACOT7, RHOU, DTYMK, LCP1, DEGS2, SAR1A, EP400P1, MRPL43, DNAH11, CCDC187, GUSB, NCSTN, SHISA5, NPPC, DPH1, ZC3H8, RAB12, PIK3CB, N4BP3, SPATA6L, POLG, TMEM214, DHRS7, GNAZ,
YWHAH, UBE2G2, STAC, NIT2, FAABTP, FBXO32, KMT5C, FH, TMC5, GPC3, NLK, NAALADL1, ADGRA3, POLDIP2, CRTC3, GALNTL6, PELP1, SPATA22, CDH5, VPS45, DCXR, DOP1B, USP3, AQP2, METTL24,
PLD6, SPRYD7, ATP6AP1, GREM1, SRGAP3, CDC42EP3, UBE3A, DENND6B, NLRX1, UBB, IGFBP2, MSLN, PARPBP, INPP5D, ATXN2, CDK19, HOXB6, HACD1, SDR42E1, FAM161A, PIGL, COL27A1, ITGBL1, MYBBP1A, HSPA14,
AQP3, USP9X, TAF4B, GLUL, XRCC6, CYBRD1, FOXQ1, HAUS4, KIF2B, AP2A2, RRP8, ZMYND10, XK, C6orf58, EZR, ALDH1A2, GDI2, CRTC2, TBP, MEX3C, LRCH4, DAZL, NR3C2, ZNF385D, PRM2,
CTAGE1, TSKU, KLRD1, NKX1-2, AHSA2P, GFRA2, CARD11, MAP1B, C1orf167, SPRY2, ATP8A1, RSBN1L, BMI1, GSG1L, ATP6V0A4, C2orf68, RNASET2, RNF121, HNF4A, PNRC1, ARFGEF2, LPIN3, ZNF556, LRRC7, NPB,
GCHFR, CIPC, DRG2, CTDSPL2, STX6, IGFBP7, TNFAIP3, UNG, MICU1, DIPK1C, KBTBD2, TAOK1, MIX23, NUP160, PPM1H, CACFD1, RIF1, B3GALT6, PFKFB4, FBXL6, RTRAF, NCAM2, ZNF146, LYAR, FAM186B,
DUSP18, GAS2L3, MOV10, DALRD3, CCDC43, H6PD, ERCC5, CAPNS1, MYO19, VSTM2L, RFC2, RHBDF1, SBK2, PUF60, PSMC4, MTARC1, ZBTB49, RANBP1, ZNF514, SAFB, RNF149, CREB1, RTN4RL2, FAM81A, NDRG2,
WTAP, ZSCAN18, ADAMTSL5, PDCD11, KCNC2, CANT1, GFOD1, DLG2, GSTCD, CSTF1, ADGRG6, FGF5, SENP6, TRAK2, UCP1, OTX1, BCL7B, SYNPO, ITGA11, ZBTB17, MRGPRG, HOXA4, KPNA1, DUSP5, CHADL,
HAUS1, PPP1R8, TTC28, VCP, TRIO, DDX50, TACO1, EPB41L1, FZD1, CAMKV, ZNF592, KLHDC9, POGLUT1, NEUROD2, IGSF1, RABL3, ADORA2B, FLNB, PPP2CA, AVL9, ADRA2C, POLD3, GLB1L, GOLT1A, CENPS,
TRIM28, DNAAF10, CD6, PTK7, CHCT1, TRAF6, RABGAP1L, LRP5L, ODC1, TRMT6, MYBPH, DCTD, KLHL28, SLC6A16, HGS, ANKRD28, ISL2, CIDEA, CENPU, SAP30L, HOXA2, KCTD3, ARHGAP45, UBAC1, AGPAT3,
PCDHGA11, MRPL40, BORCS8, CCDC78, PAX5, DSTN, SPMIP6, TRPV6, IMP4, CNP, ZER1, HARS1, UBC, ACSF2, NPRL2, RANBP9, CBX2, SNU13, GJB6, TNC, FBL, ITPR1, BTG3, NEK5, CD82,
SALL4, ARHGEF12, NKD2, CEP95, SLC39A1, AMPD2, MAP3K14, ARSG, GINS1, BARHL2, SMC1A, FLVCR1, OSTF1, E2F6, IL17RC, PRR5L, TCEANC, AP3S1, SEZ6L, ADRA1D, TATDN2, ZSWIM2, EPC1, ZKSCAN8, ELAVL4,
GXYLT2, GLYCTK, RPS10, RAD54L, IGSF3, DEDD2, CBFA2T2, TMEM33, FAM133B, ZNF880, GRB7, PDE6D, RAB6A, CSNK1G2, FUCA1, RPRML, CRABP1, CEP85, PROM1, SLC2A4, PRMT5, DLC1, PALS2, LIMK2, RICTOR,
IFI27L1, PPP1R2B, SERPINA5, CFAP100, GPR173, RNF39, SHROOM3, DCTN4, POC1B, PPP1R3C, RNF111, PKP2, THTPA, WNK3, KRABD2, DISP2, JHY, TMEM225B, GFRA3, SORCS3, HOXA11, PDHB, PRMT3, LRRIQ3, KANTR,
HSDL1, RGPD4, MAPK11, WDR76, C9orf43, C14orf93, C3orf80, MBLAC2, MCM5, SOBP, ANKH, WAC, GPR132, CSGALNACT2, PLA2G15, CLCN2, HNRNPC, A1BG, SYT7, DENR, SPPL3, PGLS, OBSCN-AS1, CCNG1, TMPPE,
KRABD3, STEAP1B, TXNDC5, TRRAP, PARL, STRBP, CDC45, AHCY, TSPAN14, MYC, GNPTAB, MORN4, MED8, SIKE1, NFIL3, XKR4, RPS25, MAST3, TADA2B, FBXL19, SLC22A11, DIMT1, SCAF11, IPMK, MED14,
UBXN2B, MUL1, NTF3, EDN1, PANK1, DCLRE1A, C1QL4, FAM177A1, WDR3, SNAP29, C1orf87, STX18, PTCH1, ALKAL2, IFNGR2, PHPT1, IFRD2, CD47, SMIM19, GCLC, CXorf66, ZBED3, IMMT, SETD1B, DIP2A,
ACBD4, RCBTB2, CLINT1, CAMSAP3, XPR1, PM20D2, DCLK1, USP39, TIMM10, AGTR1, PNRC2, ADGRG3, OTUD7A, TTLL6, ITGA5, RNF32, CDC42SE2, ZNF70, TM4SF19, PRRC2A, WIF1, UBE2F-SCLY, TMEM240, CCDC171, ITPR2,
RPP14, INHBB, NTF4, ETV1, CCSER1, HEBP2, DNAJC25, TEX13C, WDSUB1, SHARPIN, PRAC1, MTCL2, LSM14A, SLA, KDM7A, ZSCAN30, SHISAL1, NAV1, KLK11, NUCB2, TMEM59, NRXN3, NUP54, CD274, S100A11,
CLEC18C, ZNF607, HERPUD2, ALDH4A1, GPAA1, TGFBI, HAGH, IL34, KCNK13, SLITRK5, WBP1L, KNCN, RAP2B, SACM1L, ECRG4, FZD6, TCOF1, TMCC3, PROCA1, TMEM176B, RRP1, NAGS, LIN28B, RBM4, TLCD4-RWDD3,
L3MBTL1, ST3GAL6, ADAMTS17, P4HB, FKBP9, C6orf141, MOB3A, LRSAM1, MAP3K2, MYBL2, HAS1, BARD1, ARFGAP2, BBOF1, MED13, TLCD4, MSANTD3, RIMS1, TMEM178A, AGAP2, EWSR1, GLI3, GTPBP8, LMF2, DNAH12,
ZNF385A, OSBPL11, EXD1, ASH2L, BLOC1S3, ZSCAN12, FXYD4, FBXO21, EMILIN3, RNF150, DET1, RFX1, CNKSR1, DYNC1LI2, FUT9, CLPP, AZI2, RNF10, HEATR5B, SLC25A12, PROKR1, RCOR3, CHST11, RIMKLB, TBL1XR1,
SDCCAG8, POC1A, SCO2, DIRAS3, CAPRIN2, PRSS3, ZNF680, CLCN7, TMEM147, C1orf159, SNX4, FAM221B, BPNT2, HOXD3, BIN1, NFAM1, BCDIN3D, SPIRE2, CFAP43, SAFB2, FGF6, CENPK, NFKBIA, OVCH1, SFXN2,
CENPF, DSC3, NTMT1, TM6SF1, MMP21, INTU, ACVRL1, COPS2, ZNF10, IFT20, PPP2CB, ST3GAL5, ARHGEF9, AS3MT, RBBP5, CNOT8, NKAIN1, UNC13A, NEK9, RTN4IP1, MRPS24, CAST, TRMU, ASPG, HNRNPF,
UCHL5, KCNT1, RUFY1, SLC38A10, KCNB1, COPS8, IRF3, HS6ST1, TESK2, TRMT11, NEU3, ACP1, SIGLEC15, CPT1C, PEG10, SNX13, GFM1, PTPN7, AGAP3, ANKS1A, GJD2, HOOK2, MROH7, BCAN, MGAT4C,
TRA2B, VMO1, TMX3, CROCC2, GLUD2, SASS6, COX4I2, PWP1, C4orf46, XRCC5, AQP4, COL13A1, TTPAL, CDC27, HSCB, XKR9, ZNF100, BHMT2, SENP2, RAD18, ATRN, C14orf39, ZNF302, PBX3, POTEE,
FAM124A, CDH11, CABP2, HTT, MRPL20, FKBP1C, SYNGR2, CSPG5, PTCHD4, FAM120A, GABPB1, SESN1, MAFF, SCNN1G, KLC3, ADAMTS16, CCDC83, LMO1, TBC1D23, TEDC2, SCCPDH, ETFDH, GOLGA3, PRSS33, IRX4,
CHST9, MRAS, DAP3, JAK1, ACTR10, DYNC1I1, H4C1, APH1A, ZNF563, FAM13A, ZDHHC20, PRKCH, CASK, NPTN, TDRD3, MAGI2, ATP6V1D, CD19, GTSF1, VBP1, PLAGL1, CEP126, POC1B-GALNT4, MATK, TOP2A,
DCUN1D1, PTGES3L, DUOXA1, BLVRA, RPS27L, RABEP2, ATP13A4, SGSM2, PPIH, IRF2BP2, EFCAB14, CIP2A, ANAPC13, C1orf56, C1QBP, SPAST, OPTN, HOXD10, GTF2H3, KCNJ11, UBE2A, S1PR1, BEGAIN, SH3RF3, TMA16,
GPR83, COXFA4, DHX32, PLEKHD1, PIP4K2A, DUSP10, NOP9, TEC, SWT1, TTC8, ANKRD33B, MFSD2B, ABTB1, SPMIP4, UBE2U, LDHC, ELOC, ZNF761, VPS13C, GADD45G, DBI, PNPLA6, C16orf95, SCNN1B, SOX8,
SHKBP1, LYSMD3, AMDHD2, PMAIP1, CAPS2, KLHL3, NT5C1A, PGBD2, ADHFE1, HMX3, DND1, STRIP2, PPM1G, ATAD2, WDR47, CACNG8, CDK2, FBLN7, CEBPD, DUS3L, GNPDA1, RGPD8, NAT14, C19orf44, PRSS35,
CTXN1, SATB1, TEX26, SP2, HELLS, ASTN2, PLPBP, FBH1, MSTO1, DHTKD1, HNRNPA1, ASNS, NOC2L, TNKS2, NTN5, PCYOX1L, SLC25A37, TMEM100, TEX19, PDE1B, SHLD2, CCZ1B, EID3, CDC14B, ALKBH1,
STAB1, TMEM168, B3GNT7, KLK13, PRIMA1, RHPN2, CNN3, GSTP1, KRTAP10-9, ACOX3, CARD19, ANKAR, ANKRD18A, INAFM2, SPATS2, ING3, RSF1, OARD1, ZFAND2B, DNAJA3, TFDP2, CHMP4C, PPP1CC, TMBIM1, WEE1,
CCDC191, MAU2, ADORA2A, SZRD1, NNMT, SH3GL1, MATCAP2, MERTK, CRISPLD1, WDR26, RBM15B, NGDN, ADCY5, REXO2, COX15, MRPS30, CLSTN1, FHL1, ADAMTS7, SUMF1, HINT3, RTBDN, CIBAR1, TRMT1L, CRACR2A,
ENG, KTI12, ZDHHC11, VRK2, PRR7, ARHGEF1, GSTZ1, NME6, RBMS1, REEP4, SLX9, CORO1C, PRICKLE4, KANK1, MYO1F, ZMYM2, TRMT1, YPEL5, POLR1H, NUBPL, ST18, DHPS, NUP43, ZFHX2, PLA2G7,
OSCP1, MARK4, TBCCD1, RPS12, TLE3, FOXRED2, PARD3, POLR2I, HCFC1R1, ATP5F1D, TANGO6, ZFC3H1, MPI, ZNF774, CAV1, PRPF6, GPRC5B, PLA2G4C, OIP5, DDX52, PDE4A, RGS11, RBFOX3, SERINC3, UBE2D1,
DPY19L1, PAIP2, NIPSNAP3B, HSD17B1, EZH1, TNIP2, G6PD, HOXD11, FBXL17, PDLIM4, CDC25A, SLC22A6, VCAN, CTNNBIP1, ZBTB3, VSX2, ZNF219, SC5D, AHDC1, GPAT3, SYNPO2, ATP6V1G2-DDX39B, SANBR, ATL2, MPHOSPH6,
LTBP2, KBTBD4, SFRP2, USP30, CNDP1, ATP9B, ADGRF3, NTRK3, CSRNP2, NECAB2, DTNB, RASD2, SLC2A4RG, KDM5B, PICK1, APTX, CELF2, ZFP42, ABTB2, UVSSA, CARM1, DTX1, SLC35G5, FAIM, BTBD2,
RAB24, PPP6R2, LDLRAP1, SIPA1, CHODL, KREMEN1, UBTF, STIMATE, PBRM1, DRC3, FADS3, CCDC80, SUSD3, SLU7, CDK18, RHEBL1, TXNL1, PTPN1, LSM4, TRAPPC2B, CRYZL1, TICRR, CDC73, DNAJB9, ABCB4,
SQOR, SLC6A9, RBM12B, LAG3, ITPRIPL2, MELTF, ATF4, ZNF717, MPRIP, GCA, ETFB, MLLT6, ABHD16A, PRAME, ZNF83, CDHR3, RPN1, REX1BD, IQGAP3, RPL34, KAT5, KAZN, NOX4, ASB14, NOS3,
STAT1, PSMD14, RSAD1, PDE1C, TTK, ASAH2B, SLC25A17, BCKDHB, GNL1, GLP2R, MESP1, HMGN3, SMAD9, RIPK2, DCLK2, E2F1, B4GALT5, SPINK2, SAMD12, NIPSNAP1, RBM45, CGN, IDI1, TBL3, APPL2,
PAGE1, JPH3, GPSM1, GRK2, CCDC142, ZFYVE21, PARP4, FMO1, ANTXR2, MRPL19, SIDT2, SLC6A11, VPS37A, LZIC, GPD2, B3GAT3, SDK2, FBXO46, ANO10, PHF2, HCFC2, CDKN2AIP, MAP3K7, ERMARD, CDKL5,
LRRCC1, CST9, CDIPT, TRIM26, SLC16A5, RPAP2, FHOD3, PIGM, GFPT1, MSH3, SYPL2, ADAMTS5, TXLNA, PRDM12, ESRP1, VMAC, STRAP, EIF2S2, CDK10, LBHD1, E2F7, NALF2, ARHGAP42, NUP153, HPS6,
SLC20A2, THAP2, CEP170B, HSF2BP, ICE1, ALMS1, SLC22A15, SLC39A4, ENTREP2, XPO6, UFSP1, ABCC5, DDR1, STMN1, PLCXD3, ACHE, CEACAM21, RBSN, KCNK3, ZWILCH, EMC8, PTPDC1, CEACAM16, SMIM12, ADGRL1,
FAM117B, PER3, RNASE4, POU6F2, C10orf90, MED31, TMEM14C, CYP21A2, CCK, RBBP8, EN1, C6orf47, DNAJC4, LOC102723971, THBS3, AP5S1, PQBP1, MECP2, PLK3, MBD2, FEM1C, POMT2, RBM47, PELI3, NIT1,
CFAP263, CRYL1, HUS1B, TLR5, SPRED2, P2RX4, ASIC2, ATP5F1B, KCNK15, NEUROG3, CFAP74, TNRC18, CRTAC1, EIF4E2, REEP5, RITA1, ANLN, DDX10, CHERP, SLC25A36, ZNF814, ZNF524, NAB2, RNPS1, L3HYPDH,
PTPRH, SORCS2, MAPK7, ARHGAP24, PIGB, WASHC4, C12orf43, PTF1A, PCP4L1, TIMM23, OMP, SRPX, DNAJC11, NPAS1, CKMT2, PER1, ALDH2, INO80B-WBP1, OTUD3, NME9, COMMD2, ZNF410, DNAH7, QTRT2, RIC3,
DGKA, FAM149A, PLA2G4D, PAXIP1, QRICH1, BCL7C, KAT8, ARHGAP8, MYCBP2, PSCA, SGSM1, AURKB, MACROD1, HTR7, ZBTB20, HTRA3, B3GALNT2, KCNK4, GDF9, COPA, QRFP, APRT, CRYBG2, JTB, CRIPT,
HNRNPLL, ZBTB7B, PCDHGB1, SMIM20, SLC35G2, RHEB, C1QB, TFG, RIPK4, TRAV7, TIMM8A, SLC27A2, CLCN5, REV1, EFHC1, ZMAT2, ZNF408, WDR90, GNLY, RNF126, GFRA1, MOB4, LGI4, IARS2, CILP2,
SEC14L4, YTHDC1, TMEFF1, RBM4B, RALYL, PDE3A, CCDC33, CYP4V2, CYP39A1, ADAM29, TIAM1, GSDME, TSPAN5, ZNF541, ZNF385B, EN2, CATSPERQ, KCNJ4, RNF138, PTPRU, ERLN, ANKRD39, NHLRC2, SEMA3B, SMKR1,
TUBB3, PHAX, SLC25A2, MRPL18, BORA, HARBI1, ENTPD3, ZNF432, SLC27A5, NEURL2, TCFL5, NAPB, LRR1, PAOX, FAM89B, AGMAT, TMEM205, TIGD1, BAZ1A, FRMD5, MT1A, ADCK1, STARD5, SELENBP1, NUAK2,
KLF6, USP2, NEIL3, CEACAM20, WDR72, MANSC1, SIRT1, TGM2, USP1, SHLD1, SENP3-EIF4A1, TP53BP2, SELENOF, PLCB3, RPAP1, SLC37A3, PLEKHF1, CIRSR, IGSF9, TAF10, MFSD8, POLR1E, EXOSC8, TUBG1, ZNF239,
RAB17, LY75, RMND5A, CTNNA2, PPP1R18, ZBTB26, MAPKBP1, RNH1, BACE2, IRF2BPL, BBS10, PPP1R35, DIPK1B, CNN1, CLYBL, KIDINS220, SOX13, HOXC13, TPCN2, SLC29A1, TEAD4, ARID2, JRKL, SSBP2, PCDH15,
KLHL24, FIS1, ZSCAN21, MEIOB, TXNDC16, EML6, EIF3G, LIMD2, PPP1R27, CACNA1B, NPRL3, ZNF141, TMEM14B, TCP1, FNDC1, TMEM38A, LEMD2, NECTIN1, CSTB, KLHL17, MST1, SGTA, AGO2, CPSF1, BYSL,
GDNF, RASIP1, DCUN1D4, TRAPPC8, NELFE, STUB1, TEAD1, RPS6KC1, TMEM186, VPS26C, IQCB1, FGF8, ZCCHC13, NAPG, NPY, MAP3K5, PICALM, ANKRD20A2P, NRP2, CYB5R4, EPS8L2, KDR, PRICKLE2, SETD3, WDFY4,
ECEL1, CITED2, GNG5, FMR1NB, GALC, FAM184B, AEBP2, AKNA, KCNA5, BFAR, C2CD3, EML2, ETFRF1, UQCC2, IBA57, ZSWIM3, H1-1, PIGW, DUSP4, IRS4, IGFLR1, PHF8, SNX24, JUP, WWTR1,
FAT3, TXNDC17, PLCB4, LRRC38, SYTL1, STARD6, EIF1, DOK3, HMOX2, ATP11A, MRPL13, HS3ST2, PPP2R5A, ARL8A, SLAIN2, GRHL1, LGALS4, SERTM1, N4BP2, ZNF296, WDTC1, DCAF6, VEGFA, KLF2, ATP13A2,
OAF, NMT2, MLX, THPO, HAND1, PEX11A, CCNL2, PTPRJ, SELENOS, CTBP2, TAF7, MGAT1, ALYREF, EXO1, RNF113A, NUDCD3, GDF6, MT1X, HEMK2, FAM167A, SKIC3, TMEM247, TTC9C, MYNN, LARP6,
MEF2D, BIRC6, ADGRA2, IQANK1, SLC30A3, CTH, HSBP1L1, GALNS, ARNT, CMTM3, TLCD3A, RAPGEF4, CRKL, SIX5, SPHK1, PCBP1, RARA, PANX1, CCDC74B, SLC5A5, SMCR8, MAPK8IP1, ATF7-NPFF, FOXO3, UBE2S,
SMAD5, CNR2, PXMP4, RPL36AL, BTBD6, PCDHGB7, KIAA1143, UBQLN2, HTR1D, TRIM61, IER2, SLC39A8, RPS17, ZNF236, NID2, CA7, ASCL1, GPS1, TUBA3C, SNX31, UQCRQ, ZNF644, GRPEL2, ARL6, KLHL36,
ARID4B, DDX11, ELF3, DNAH17, PRSS21, PRR34, TBX20, NDFIP1, ZNF821, PRDM6, ATP5IF1, EIF2AK3, BBS9, IGF2BP2, RAD51, LMO2, TRIM68, EIF1B, TSR2, MCCC1, B9D1, SLC60A1, IRF7, KHDC1, CALML6,
HIP1R, KRT85, ZBTB10, ARHGEF28, SREBF2, NPY1R, MAT2B, ZNF775, SCN9A, NRIP1, ZNF653, SV2A, OVCA2, BSDC1, CENPO, ALG8, UBE2L5, GMCL1, HMGN2, HINT2, C11orf87, MRPS16, NSMCE1, NEURL1B, DNAAF8,
GLI1, TUFT1, RAB29, ZBED4, ZNF25, PLEK2, PGAP3, IFNLR1, TMEM69, MITF, CD276, GCN1, HLA-DPB1, NCBP3, DAXX, CTNS, RAB40B, CFL1, B3GLCT, HSPA4L, DCTN3, GPR139, RRAS, PLEKHA7, LRRC46,
MSANTD2, ABT1, IL10RB, PPIE, ELMO2, HYOU1, SRPRB, CSPG4, GPR21, MYOD1, ATR, PDE9A, SPMIP5, AIF1L, COQ3, PRR23E, FTSJ3, ETV5, TUSC2, STK25, PDXP, TMEM200B, THOC5, SRRM3, S100A16,
EXT1, ZC3H11A, GRID2, CLCN4, CPLANE1, DNHD1, CD53, FHDC1, S100A13, MLF1, FGGY, TRPC4AP, ALDH3A2, MRPL39, SKIC2, SPECC1L, INTS5, ESR1, ZCCHC3, RBM3, DHDH, UMODL1, MACIR, PAQR4, GMDS,
COQ8B, TTC19, PLP2, TAPBPL, LEPROT, ELOB, EEIG2, MRPS18C, POLE4, RSPO1, NT5C, ZC3H11D, MON1B, SOX2, FBXL14, CHST15, PCSK2, SYCN, RNF141, CDKN2A, TOB2, FNDC3A, CHEK2, SMIM14, TCEAL3,
CELF3, NAAA, ARHGAP11A, VSIG2, SFRP1, TMEM74B, POMT1, ANKRD33, C22orf39, SPTBN5, SLC35F4, GATAD2A, TUT1, GTF2H1, TTC16, GEN1, S100A10, DNAJA2, CNBD2, OTOP3, PIAS4, EPB41L3, PPP2R5C, ZNF770, LTF,
PHETA1, ESRRG, SRP68, FBXO5, TPRX1, C10orf67, KAT2B, LYRM2, JDP2, USH1C, MTDH, SMIM43, ACBD5, RAN, SH3BP4, SCIN, LUC7L, GON4L, NKAPL, ZNF23, CHD7, RBM6, USP14, FAM131B, GALK2,
KLK8, KIF16B, TMEM208, SLC25A14, MAIP1, PLIN5, MVK, ZNF268, GHSR, CECR2, NBEAL1, ACE, MZF1, FZD3, SARM1, NEDD1, ZNF548, KPNA4, TCF15, NOS1AP, BASP1, RPS7, SERPINB1, MTSS2, PARS2,
LNX2, MYO5A, PCDH10, C3orf62, IST1, DUS4L, GLTPD2, COL20A1, RPL8, ARPC3, ANO4, AGL, EPHX3, NARS1, AKAP13, HEATR5A, SPA17, AFDN, GLCCI1, SBF2, ZNF248, VPS25, MACROH2A1, FAM237B, OR6C70,
TTLL4, NME1, EPM2A, P2RX5, LYPLA2, ATP6V0A2, VAMP8, IGDCC3, GPRIN3, DCAF4, LOC102724159, SDSL, NOTUM, TMEM79, UBE2L3, ZNF879, YBX3, MCOLN3, PTPRM, TRDMT1, CLN8, GLIPR2, REEP1, NIPAL4, HUS1,
LIMS2, SCNN1A, WRAP53, SORCS1, LHX5, TCF7L1, GOLGA8A, PLCXD2, SIM1, MCUR1, HTR3D, NKIRAS1, HMGB2, KLF10, CCDC51, UCKL1, TMEM119, FAM151B, TRAPPC1, SLC39A9, CYTH2, GAR1, ST13, PCSK5, TFE3,
ITFG2, MED9, RETREG3, RABL2B, RING1, CTDNEP1, MYL12A, ZBED11, AUTS2, ARMC3, ENPP3, MORF4L2, ATP6V1B1, JADE1, PGRMC2, STOML1, SHANK3, ANKRD36C, KRT72, HOXC12, POLD2, IGSF22, NUDT6, TNFRSF1B, ZNF786,
WRNIP1, ATG13, BANF1, ADI1, HMGN4, TGFBR2, UNK, GIN1, CMKLR1, MLPH, TONSL, SOCS3, PSME4, RUNDC1, EGR2, ARL17A, FUT7, ARL6IP4, RNF144A, INSRR, DNAJC24, SHE, GNA11, EFR3A, TAF1C,
CKLF, ULK3, FBXO43, RGS9BP, DNAAF5, RNF13, SLIT2, WDR31, TMEM38B, ERP29, BIN2, IGHMBP2, CPNE8, ZNF567, ZBTB16, ZNF483, LTV1, SEC24A, ADAM11, TNFRSF10C, RGS10, PCSK4, SNAPC2, NXPH4, CCHCR1,
PABPC4, DECR1, MAML3, DEK, MRPL38, SMTNL2, TRABD2B, DDOST, SNX30, RAB11B, UBE2J2, C1orf210, IZUMO4, STAM, WNT10B, FAT1, KLF16, COX6C, ZNRF3, SGMS1, SHISAL2A, CACNA2D3, TESK1, NACAD, NR4A2,
NECAP2, NUDT4, ANO7, TCF7L2, ERCC6L2, TNFAIP1, AHRR, TMIGD2, DLGAP2, C3orf18, FMNL1, CDK5RAP1, ACP5, NR2F6, WHRN, PRUNE1, DDX60L, TMUB1, CEP83, COX7A1, CDCA5, RIMS3, TAF1L, KCNH6, SIX4,
HTD2, GGH, SPAG5, PIMREG, TMEM267, GJA4, PLOD1, VPS18, PINX1, MYO7A, ELAC2, KIF9, ATP1B2, FMR1, SNTB1, CALM3, HMGA1, SIRPA, MORC2, DNAJC2, NECTIN3, PHTF2, FSD1, ST8SIA4, TFAP2E,
P2RY2, CPEB2, ISL1, MAN1A2, PBK, ABL2, TBC1D8, ZNF134, SYT16, FAM86B1, ODF2, DCLRE1B, ZNF382, NDUFA6, BCL10, CXXC4, C12orf56, RPAP3, GNAL, TPI1, WNT4, FN1, BRDT, ERO1B, ZNF19,
FBXO6, TMEM127, TTC4, CIITA, WBP1, ELP6, MYO5C, ANKRD13C, PAM16, ARAP3, WLS, PGP, BTG1, TRMT10C, AHCTF1, PAX7, ALKBH6, JMJD4, C19orf48P, TTLL5, FGF10, UBE2V2, CCND2, GPSM3, PDLIM5,
TRIM32, PTGER4, RDH13, PRSS42P, DTX3L, SETMAR, ACTL8, KIF27, EIF2B3, BNIP2, FASN, PEX12, CIMAP1B, TMEM63B, HMMR, POLR3E, PAX9, NKX6-1, ZNF773, DMRTB1, SOWAHD, SNTG2, PPOX, IGFBP3, RUNX3,
GPC1, SLC7A7, SLC32A1, WRAP73, ATP4B, LATS1, CCDC136, NANS, TMEM42, CACNA1G, ILF2, TOX4, CCDC150, CFAP57, RAX2, BLOC1S1, RMP64, ATP8B1, KRTAP10-4, MC1R, SLC1A4, AP1S3, MAFG, BRCA2, THOC3,
MRPL48, PIM2, PGM2, EPHB3, YBX2, GATAD1, TEKTIP1, BAIAP2L1, PHYH, TMLHE, TRIM62, PKM, ADO, THUMPD2, ZNF132, CCDC197, TRAK1, DEPDC5, ETV6, EP400, KCTD7, NRL, VAMP1, CBR1, DSE,
TOMM34, LRRC27, EPHB6, KLC2, RARB, CNST, TASOR2, FUBP1, GPR37, ZNF620, TMEM200C, MIER2, HACD2, RTCA, RAC2, DPYSL3, RCL1, GFOD2, GLG1, CBY1, AZIN2, MET, KCTD18, RNF180, CWF19L1,
BANP, SERPINB5, ALDH18A1, ADCY2, DRD5, MIOS, KCNC4, KBTBD12, METRN, EFHD2, ABTB3, SH3BGRL3, TAGLN3, MLH1, ASL, PROX1, SLC38A2, SPIN3, HYLS1, DIAPH1, RMDN1, RNFT1, ADD2, SSBP3, COLGALT1,
UTS2B, TUBGCP6, MOSPD3, GIMAP8, SCAF1, SMARCAD1, P2RY6, LRCH1, PDE10A, ZSCAN9, DBN1, CD58, COPZ1, AQP11, SELENOO, ARMC10, RRP12, CPLX1, FTO, DPEP1, ANO9, SPPL2B, RINT1, FXYD3, SPNS1,
ACAA1, PALM, SEC23IP, ACTA2, ANKRD35, DAO, TDRD6, UBR7, SAMD11, TAF4, WDR83, TMEM86B, TP53BP1, RFPL2, HTR4, PLEKHG3, HEBP1, SREK1, RSPH3, CDK5RAP2, RUFY2, NKX3-1, MADCAM1, SPATA13, LRTM2,
DOCK8, TMEM158, TUBB8, ACTN1, POU2F3, PRCP, KLHDC8B, CNGA1, PARVA, ZDHHC11B, TAP2, PTGR2, PNPLA7, BTBD18, EIF3K, DUSP11, CLIC1, TREH, NUMBL, SLC9B1, SEZ6, EBAG9, CDC42BPG, MGA, TPRA1,
COL1A1, DOCK7, KATNA1, COX11, IQGAP1, ANP32A, EOGT, PRKAG3, ARF4, CLCN6, COCH, DOP1A, RAP1GAP, PKNOX2, STK26, ADAM30, FAM86C1P, NLE1, IPO13, TXNRD2, CNTD1, CCDC69, JAKMIP3, MARF1, TMEM259,
MRPL21, FIGNL2, KDELR3, SLC51A, RASSF2, GSC, SLC30A1, MRPS18A, FIRRM, SLC25A39, PRPF18, ADSS2, DSCC1, FGF3, ABI2, SLC19A2, CHD8, TSPAN17, DPP6, KANSL1L, RPS6KB2, GALNT18, METTL2A, UNC45B, PIK3R5,
SLC45A2, CRBN, SYNJ1, UBN1, ATG4A, RCCD1, CCDC116, MKNK1, NUP98, PEDS1, MDC1, LMX1B, ZNF143, RTEL1-TNFRSF6B, ALAS1, ENY2, METTL17, SLC16A3, ARPC5L, FUT4, TOE1, ZNF682, CYP27B1, LINGO1, ZSCAN23,
ZNF354A, RGL3, TNNC2, CD163L1, MMP28, EFNA5, HAUS8, BSN, DAGLB, CYS1, RFT1, DHX35, PRPH, CHRNA2, HNRNPU, PREP, HHEX, KIN, RPL15, NPTX2, ABHD14A, TMEM105, OAZ3, HIC1, GSAP,
NDUFA11, ATP13A3, GNA13, ZBTB41, FTL, SSH3, MKX, TRPM2, PCDHB2, DCTN6, PLEKHG5, ZNF609, YIPF7, S100A2, TMEM65, NTN1, UBE2B, DICER1, ZBED10P, VILL, TLCD1, STK32A, PGM2L1, TTI1, CCDC124,
LRRC4, TMEM129, TBC1D9B, FYRD1, LAMA2, CUL9, EPN3, SNX14, PHAF1, ARNT2, SIX6, CELA3A, CENPL, SPDL1, TRABD, ST7, SLC39A6, PCBP3, CACNA2D2, CUL7, PRKCA, AFAP1L2, NAE1, DCAF8, NFATC2,
PTBP2, FTCD, PROX2, PBX1, ARPC4, ITGAV, SVBP, NFRKB, SMIM17, PCMTD1, CPA1, ST6GALNAC3, SLC52A3, NKX6-2, TANGO2, RNF227, S1PR5, CPSF7, PDGFB, ARF6, TSPO, IGF1R, ZBTB43, BCL2L11, CDC16,
FN3K, BTN3A1, ETV2, DHFR, P3R3URF-PIK3R3, TESMIN, SCFD1, MYO1E, NUDT19, POM121C, PLAG1, DMWD, APOC4, EFCAB11, UBR1, ASXL2, KALRN, ADRA2A, NETO2, TNPO2, PYCR2, TFB1M, HEATR4, ZNF621, DNAH14,
HMGCL, ZDHHC23, SCN5A, FASTKD2, SGPL1, ZNF394, RAB15, SSTR5, TBC1D2B, NUDT2, ADGRV1, NR6A1, HPSE, SCN1B, ABCF2, LRP6, SMAP1, CCNE2, CHSY3, ANK1, PEX10, NIPAL1, ARFGEF3, UIMC1, MCM6,
ZNF561, POLR2M, ST3GAL1, IL4R, ZNF843, SLC39A11, EAPP, LEP, MCM8, CASP3, MRPS26, MSRA, PKIG, REEP3, AUNIP, ZNF34, GPR27, GAPDHS, PKIB, DDX4, ADGRG2, FBN1, KRTAP5-5, ATXN7L3B, POLM,
DCC, RERE, ELMO1, DIPK2B, CCDC102A, ORAI2, LARGE1, ZACN, WFIKKN1, UBTD1, TEX10, RPL13, SETD9, TRDV3, GRINA, SLC39A12, CDCA8, KRT18, ZNF778, FUZ, RECQL5, TMEM106B, NRG2, MSMO1, MTRR,
LCN10, USP54, PTCRA, IER5, ZNFX1, CCDC188, DLL3, PTGR3, MIXL1, UNKL, LIPT2, AGPS, LYRM1, CAMK4, EGFLAM, MIF, ESYT1, ATP2B1, CACNG4, CRNKL1, LAP3, TPBGL, TMEM120B, ZNF496, SLC6A3,
ZNF787, FKBP4, ARID3A, C3orf70, PLEKHG4, LDB1, ELMOD3, HNF4G, LMX1A, ADM, UNC13D, IFFO2, FOXH1, ZNF576, ZFP91-CNTF, GAS6, IFT70A, CENPW, PPP2R5B, GRM6, ZFPM2, NCOA3, HOXD1, DNAI2, VPS13A,
RPS6KA1, ARID4A, TUBB2A, CHN1, SNX22, ANKFY1, RPL28, ICA1, BMPR1A, SLC6A5, CYB5R1, SS18, CFAP70, TP53I11, ETFBKMT, EARS2, TAS1R3, FFAR4, DOCK5, GSDMD, HDGFL3, CMPK1, TDRD5, TPM2, ADCYAP1R1,
RAB11FIP3, DGCR8, SHANK2, SYT3, CMAS, PUS7, PSME3, DOC2A, TMEM256-PLSCR3, CALR, ISLR, FGD1, SPIRE1, VPS51, TTLL10, H2BC26, PPP6R3, MARCHF1, CLASP2, PTGER1, INPP4A, CLDND1, PHF20, MAPRE3, KATNAL1,
C1QA, RELT, NUP88, PSME3IP1, TRIM3, H2AC4, BMF, CCBE1, GABRB3, URB1, GLMN, ACOT12, NLGN3, NDUFV2, COMMD5, CNKSR3, RIOX1, VASN, TPD52L1, RCC1L, DYNLRB1, KRT10, MBD3L1, PCTP, PIK3R2,
RUBCNL, SLC31A1, ZNF800, PSPH, HNRNPAB, SNRK, PARP3, MTIF3, DEMA1, NUP58, CD37, TRIM56, AXIN1, ZNF316, ACYP1, FAN1, TFIP11, SAXO1, CD109, LRFN5, TMEM41B, NUB1, MYO5B, VAPB, ROCK2,
KLHL12, DHX58, GRK4, UGT3A2, SAXO2, TGOLN2, IDH3B, IL6R, ITGAL, YBX1, ERLEC1, MAPK12, EPS15L1, THOP1, EFR3B, SMU1, SPACA1, COMMD4, ARL2BP, SLFN13, SNX3, KRTCAP3, ZNF3, SH3YL1, SPATA3,
LILRB3, DNAH2, FHOD1, C17orf58, DBNDD2, LHPP, MACROD2, DNAJC19, SCAF8, COL6A1, SLC26A6, CSTF2, SUMO2, EFHD1, PRELID1, RNF145, PDE7A, PNO1, KIF1C, ARPP21, BEX3, LAMP3, METAP1, CCNA1, METTL8,
DHRS12, GCH1, CRIPTO, LGR6, GADD45B, TARS1, HSPBAP1, TIMM8B, EFTUD2, NSUN7, SERHL2, RPL12, ZKSCAN7, FRMD6, RNF181, BAMBI, FUCA2, OCLN, ACTN4, MYSM1, CLTB, PLEKHN1, TOP3B, FKBP1B, RAB3IP,
HMGA2, CEP68, USP29, ALG10B, RETSAT, SUN2, TEAD3, ARGLU1, PLA2G4B, ZNF277, PRTG, MTF2, LPAR1, CEP135, TMEM62, TMCC1, DNAJC30, FITM2, GRIP1, FRMD1, TFCP2L1, INPP5A, GRAMD4, MRPL51, FIGLA,
MRPL44, GALNT12, LAMTOR5, ANKRD23, PDPN, CFAP99, JKAMP, TRIM7, SLC15A3, CEP57, ZNF324B, ID3, HAT1, FAM218A, TENT5C, MCUB, TOB1, PTX4, LTC4S, ANXA7, IGF2BP1, HLA-DQA2, TBC1D19, MCIDAS, METAP2,
NSD1, LTBP3, POTEF, TTC31, TMEM130, CNOT3, CDKN1C, CD79B, ARHGAP30, NTHL1, SP140L, SESTD1, SLC35E2B, NXNL2, NUDT16L1, LUC7L3, DEPDC4, ADAM32, BUD31, GJA3, RMND1, TRPV2, DGKK, AKTIP, SEC11A,
SMAGP, FYTTD1, RELA, NVL, ESYT2, DBP, KPTN, SLC9A2, GMEB2, TAF5, HECTD3, HOXB8, IGFBPL1, EVA1C, CYP1A1, THSD7B, CASR, MAPT, SLC4A10, MED30, WWOX, TSLIG3A, DKK2, KIF5A, PAX6,
CNTFR, CLIC5, DDX49, AHI1, IP6K2, TTPA, FKBP6, CDKN2D, AFF4, HDAC6, MYL11, TWSG1, KIFBP, NAXD, ADM2, CX3CL1, JAGN1, FMNL2, UGT1A4, SSPN, QPRT, ERI3, CFD, CAMLG, NDOR1,
GABPA, NRTN, GNL3, DNMT3A, FOXI2, MRPL9, SLC4A7, RPS11, GPR78, OGFOD2, ACACB, CIRBP, CREBRF, NSUN6, TRIM41, HCCS, POLD1, BRD9, KIAA1328, CRLF1, RIMKLA, IGHJ3, ZNF207, ZDHHC14, PFKL,
CPNE9, MT1M, PLEKHA6, PKP1, NDUFV1, FKTN, RGS17, SETBP1, ATOSA, MLF2, TMED1, CFLAR, CFAP52, SGPP1, GNG4, CR1, SPTB, ID4, CKS1B, NEK11, TTI2, EBF2, ZNF850, TRIM2, KIAA1549,
TP53INP2, LOC400499, CTDP1, CAMKK1, CD72, PRKAG1, DRC1, NPHP1, EPHA1, NPL, IL22RA1, TFR2, TMEM39B, PCSK9, DNAJC17, BOLL, MAPK4, MOB2, SOCS5, FOLH1, WDR77, TAF8, C14orf119, TLE2, TSC1,
SLC7A6OS, ZNF160, POLR2B, RYR3, GPKOW, SEC61A1, ARHGEF19, CPSF3, WDR37, DHX8, ZCCHC12, IFT52, RRP36, RNASEK, NCMAP, NGLY1, METTL23, OLFM1, MCTP2, AIFM2, NTAQ1, PHOSPHO2, PFDN2, PABIR2, GASK1A

Transcription factor: HEXIM1 (HEXIM P-TEFb complex subunit 1)
